GOBP_NEGATIVE_REGULATION_OF_TRNA_METABOLIC_PROCESS
Homo sapiens, MSigDB 2026.2.Hs, GO biological process

negative regulation of tRNA metabolic process

Exact source: GO:1903327

Members (5):
ANGEL2, METTL1, NSUN2, RNH1, TRDMT1
